Regulator: Pax6 (paired box 6)
Organism: Mus musculus
Source: RegNetwork

Targets (658):
1700123M08Rik, 2810404M03Rik, 4930433B08Rik, 4930556M19Rik, 4932441J04Rik, 4933430N04Rik, 5031434C07Rik, 5930438M14Rik, 6330549D23Rik, 9030404E10Rik, 9630013A20Rik, A330032B11Rik, Acvr1, Adcy5, Adcy7, Adrb1, Ago1, AI314278, Ak3, Alx1, Angpt1, Ankrd52, Anks1b, Ano4, Ap3s2,
Ap4m1, Apold1, Arid5b, Asic1, Asns, AU022754, B130024G19Rik, Bacc1, BC029214, BC030500, Bcas3os1, Bcl2l1, Bloc1s1, Bnip1, Bnipl, Bpifa2, Braf, Cbx4, Ccdc88a, Ccne1, Ccni, Ccz1, Cd53, Cdc26, Cdc42ep3,
Cdh7, Cdh8, Cdk5rap2, Cdkl3, Cdkn1b, Cecr2, Cenpi, Cep95, Ces2h, Cfap57, Cic, Cldn8, Cnih3, Col11a2, Cox7a2l, Cpne9, Cryaa, Crybb1, Crybb2, Crygf, Cxcl5, Cysrt1, D430036J16Rik, Dcaf17, Dennd4a,
Dio3os, Dlgap1, Dll1, Dnajc22, Drc8, Dusp9, Edem3, Eif2b1, Eml3, Ensa, Ero1b, Evx2, Fam107a, Fam240b, Fbxo40, Fibp, Flii, Flot2, Foxb1, Foxg1, Frey1, Fscn2, Fto, Fus, Fxyd6,
Fzd10, Fzd2, Fzd5, G630093K05Rik, Garem2, Garre1, Gbx1, Gck, Gipc3, Gm10007, Gm15663, Gm16294, Gm19299, Gm5095, Gm5105, Gm7694, Gm9767, Gnb5, Gpatch8, Gpc4, Grin2a, Grm3, Gse1, Gtf3c1, Gtpbp1,
Guca1b, H2ac11, H2ac12, H2ac13, H2ac23, H2ac6, H3c10, H3c3, H4c18, H4c9, Hcar1, Hdac10, Hesx1, Hirip3, Hist1h2ap, Hook1, Hoxa11os, Hoxa9, Hoxb5, Hoxc12, Hs6st2, Hspb2, Htra2, Iapp, Id1,
Idh3b, Ift25, Igf2r, Igip, Igsf1, Il1bos, Il20rb, Ins1, Ins2, Insm1, Irf2bpl, Irx3, Itga4, Jam3, Jarid2, Kcnd2, Kcnmb2, Kcnrg, Kcnt1, Kctd12, Kif12, Krt28, L1cam, L3mbtl3, Lce3a,
Lhfpl1, Lhx5, Lhx6, Lias, Lima1, Loxl1, Lpar1, Lpar5, Lpcat4, Lrfn5, Lrrc74a, Lsamp, Lzts2, Mab21l2, Maf, Mafb, Mageb18, Maml3, Map2k7, Marcks, Mcu, Meis2, Met, Metap1d, Mif4gd,
Mir1191, Mir1247, Mir130c, Mir142, Mir1893, Mir1895, Mir1901, Mir1902, Mir1904, Mir1907, Mir1930, Mir196a-1, Mir1971, Mir21b, Mir32, Mir378b, Mir3970, Mir3971, Mir432, Mir453, Mir467h, Mir5101, Mir5114, Mir5116, Mir5118,
Mir5123, Mir5130, Mir5135, Mir6238, Mir6241, Mir6244, Mir6356, Mir6359, Mir6361, Mir6365, Mir6367, Mir6369, Mir6370, Mir6378, Mir6384, Mir6385, Mir6394, Mir6405, Mir6411, Mir6417, Mir6541, Mir669g, Mir669j, Mir669n, Mir670,
Mir681, Mir686, Mir687, Mir694, Mir7-1, Mir704, Mir707, Mir708, Mir721, Mir770, Mir804, Mir873b, Mirlet7a-2, Mitf, Mmp9, mmu-let-7a-1-3p, mmu-let-7a-2-3p, mmu-let-7a-5p, mmu-let-7d-3p, mmu-let-7d-5p, mmu-let-7f-1-3p, mmu-let-7f-5p, mmu-let-7g-3p, mmu-let-7g-5p, mmu-miR-107-3p,
mmu-miR-107-5p, mmu-miR-10a-3p, mmu-miR-10a-5p, mmu-miR-1186a, mmu-miR-1197-3p, mmu-miR-1197-5p, mmu-miR-122-3p, mmu-miR-122-5p, mmu-miR-1247-3p, mmu-miR-1247-5p, mmu-miR-1251-3p, mmu-miR-1251-5p, mmu-miR-125b-2-3p, mmu-miR-125b-5p, mmu-miR-134-3p, mmu-miR-134-5p, mmu-miR-136-3p, mmu-miR-136-5p, mmu-miR-142-3p, mmu-miR-142-5p, mmu-miR-148b-3p, mmu-miR-148b-5p, mmu-miR-181a-2-3p, mmu-miR-181a-5p, mmu-miR-187-3p,
mmu-miR-187-5p, mmu-miR-1894-3p, mmu-miR-1894-5p, mmu-miR-1897-3p, mmu-miR-1897-5p, mmu-miR-1930-3p, mmu-miR-1930-5p, mmu-miR-1947-3p, mmu-miR-1947-5p, mmu-miR-1955-3p, mmu-miR-1955-5p, mmu-miR-1965, mmu-miR-1966-3p, mmu-miR-1966-5p, mmu-miR-196a-1-3p, mmu-miR-196a-5p, mmu-miR-199b-3p, mmu-miR-199b-5p, mmu-miR-208b-3p, mmu-miR-208b-5p, mmu-miR-219-1-3p, mmu-miR-219-5p, mmu-miR-224-3p, mmu-miR-224-5p, mmu-miR-23b-3p,
mmu-miR-23b-5p, mmu-miR-27b-3p, mmu-miR-27b-5p, mmu-miR-297a-5p, mmu-miR-299a-3p, mmu-miR-299a-5p, mmu-miR-301a-3p, mmu-miR-301a-5p, mmu-miR-3061-3p, mmu-miR-3061-5p, mmu-miR-3064-3p, mmu-miR-3064-5p, mmu-miR-3075-3p, mmu-miR-3075-5p, mmu-miR-3076-3p, mmu-miR-3076-5p, mmu-miR-3081-3p, mmu-miR-3081-5p, mmu-miR-3084-3p, mmu-miR-3084-5p, mmu-miR-3087-3p, mmu-miR-3087-5p, mmu-miR-3093-3p, mmu-miR-3093-5p, mmu-miR-3096a-3p,
mmu-miR-3096a-5p, mmu-miR-3097-3p, mmu-miR-3097-5p, mmu-miR-30a-3p, mmu-miR-30a-5p, mmu-miR-30b-3p, mmu-miR-30b-5p, mmu-miR-3109-3p, mmu-miR-3109-5p, mmu-miR-32-3p, mmu-miR-32-5p, mmu-miR-322-3p, mmu-miR-322-5p, mmu-miR-323-3p, mmu-miR-323-5p, mmu-miR-329-3p, mmu-miR-329-5p, mmu-miR-330-3p, mmu-miR-330-5p, mmu-miR-337-3p, mmu-miR-337-5p, mmu-miR-345-3p, mmu-miR-345-5p, mmu-miR-3471, mmu-miR-34b-3p,
mmu-miR-34b-5p, mmu-miR-34c-3p, mmu-miR-34c-5p, mmu-miR-3572-3p, mmu-miR-3572-5p, mmu-miR-379-3p, mmu-miR-379-5p, mmu-miR-380-3p, mmu-miR-380-5p, mmu-miR-381-3p, mmu-miR-381-5p, mmu-miR-382-3p, mmu-miR-382-5p, mmu-miR-411-3p, mmu-miR-411-5p, mmu-miR-423-3p, mmu-miR-423-5p, mmu-miR-434-3p, mmu-miR-434-5p, mmu-miR-452-3p, mmu-miR-452-5p, mmu-miR-465b-3p, mmu-miR-465b-5p, mmu-miR-465c-3p, mmu-miR-465c-5p,
mmu-miR-466b-3p, mmu-miR-466b-5p, mmu-miR-466c-3p, mmu-miR-466c-5p, mmu-miR-466e-3p, mmu-miR-466e-5p, mmu-miR-466f, mmu-miR-466f-3p, mmu-miR-466f-5p, mmu-miR-466o-3p, mmu-miR-466o-5p, mmu-miR-467a-3p, mmu-miR-467a-5p, mmu-miR-467b-3p, mmu-miR-467b-5p, mmu-miR-467c-3p, mmu-miR-467c-5p, mmu-miR-468-3p, mmu-miR-468-5p, mmu-miR-485-3p, mmu-miR-485-5p, mmu-miR-486-3p, mmu-miR-486-5p, mmu-miR-487b-3p, mmu-miR-487b-5p,
mmu-miR-491-3p, mmu-miR-491-5p, mmu-miR-500-3p, mmu-miR-500-5p, mmu-miR-503-3p, mmu-miR-503-5p, mmu-miR-504-3p, mmu-miR-504-5p, mmu-miR-505-3p, mmu-miR-505-5p, mmu-miR-5097, mmu-miR-5115, mmu-miR-539-3p, mmu-miR-539-5p, mmu-miR-540-3p, mmu-miR-540-5p, mmu-miR-544-3p, mmu-miR-544-5p, mmu-miR-5615-3p, mmu-miR-5615-5p, mmu-miR-5618-3p, mmu-miR-5618-5p, mmu-miR-5620-3p, mmu-miR-5620-5p, mmu-miR-5626-3p,
mmu-miR-5626-5p, mmu-miR-665-3p, mmu-miR-665-5p, mmu-miR-668-3p, mmu-miR-668-5p, mmu-miR-669a-3-3p, mmu-miR-669a-3p, mmu-miR-669a-5p, mmu-miR-669d-2-3p, mmu-miR-669d-5p, mmu-miR-669l-3p, mmu-miR-669l-5p, mmu-miR-670-3p, mmu-miR-670-5p, mmu-miR-680, mmu-miR-708-3p, mmu-miR-708-5p, mmu-miR-758-3p, mmu-miR-758-5p, mmu-miR-770-5p, mmu-miR-7a-1-3p, mmu-miR-7a-2-3p, mmu-miR-7a-5p, mmu-miR-874-3p, mmu-miR-874-5p,
mmu-miR-877-3p, mmu-miR-877-5p, mmu-miR-9-3p, mmu-miR-9-5p, Mnt, Morc4, Mpl, Msgn1, Msx1, Mta2, Myt1, Nab2, Nacc1, Ncan, Nccrp1, Necab2, Nefl, Nell2, Nf2, Nfib, Notum, Nr0b1, Nr0b2, Nr1h4, Nr3c2,
Nr4a3, Nrap, Nron, Nrp2, Nudcd2, Odad3, Olig2, Or10ag2, Or2c1, Or4a15, Or4b1, Or4c12, Or4c35, Or51a6, Or5bh3, Or5h23, Or5h24-ps1, Or5m12, Or8d2, Orai3, P3h1, Palm, Papola, Pax6, Paxip1,
Pcdh10, Pcsk2, Pde4dip, Pde9a, Pdx1, Pelo, Pet100, Pik3r6, Pip4k2b, Plet1, Ppip5k2, Ppp2r5e, Ppp6r3, Prdm10, Prdm8, Prickle2, Prkcb, Prr11, Prr22, Prrg4, Ptgfrn, Ptpn4, Ptprr, Pygo1, Rab22a,
Rab3a, Rab3c, Ralyl, Raph1, Rasal1, Rbks, Rdh10, Reg3b, Rela, Rgs7bp, Rho, Ribc2, Rmst, Rnaseh2c, Rnasek, Rnf183, Rnf6, Rpgrip1l, Rps17, Rps27a, Rrp9, Rsad2, Rufy3, Satb1, Scfd2,
Schip1, Sec23a, Selenof, Senp1, Sertad2, Sertad4, Sfta3, Shroom1, Skic2, Slc33a2, Slc35d2, Slc35f1, Slc39a13, Slc4a11, Smg1, Smim41, Sms, Snap91, Snora15, Snora19, Snx7, Socs5, Sostdc1, Sox2, Sox6,
Sp1, Sp3, Spen, Spmip1, Spry2, Sptbn1, Srpra, Srsf11, Stag1, Stmp1, Stox1, Sumo1, Taf11, Taf5, Tbc1d9, Tbkbp1, Tbx6, Tcerg1l, Tchhl1, Tfap2b, Tfeb, Tff3, Thap12, Tmem128, Tmem174,
Tmem198b, Tmem207, Tmem229a, Tnnt1, Toporsl, Tpi1, Trappc4, Trappc8, Trim23, Tshz2, Tspoap1, Txndc5, U05342, Ube2i, Usp8, Vax2, Vegfa, Vsx2, Wnt4, Xkrx, Yars1, Ypel3, Zfp148, Zfp281, Zfp286,
Zfp36, Zfp42, Zfp46, Zfp536, Zfp592, Zfp740, Zfp91, Zfyve16
